Kinase: MYLK3 (myosin light chain kinase 3)
Species: Homo sapiens
Database: KEA3, ARCHS4.coexp library
Content: genes co-expressed with the kinase across public RNA-seq samples

Co-expressed genes (300):
MYH7, POU2AF1, RAD51D, NOS1, OPA3, MC2R, ZNF780A, SLFN12L, RDH16, APOL4, MORC4, KLRD1, REXO1L1P, GSTO2, PATE4, PDP2, CEP43, SLC14A2, EFHC1, GRAMD4P3, ARHGAP28, ZNF471, CCDC30, CFAP69, CSRP3,
GYG2P1, CYSLTR1, OLA1P3, TEX9, TARM1, PRDM5, SCLY, DPY19L2P2, ZNF506, MYORG, RNFT2, STARD9, TRAPPC3L, ZBTB8B, STK33, ZNF562, HTN1, GTF2IP7, ACOT11, MGAT4C, CCDC122, PCDHA4, ATP9B, KCNB1, ZNF445,
DDHD1, UNC45B, ACKR2, POLR2J3, PARP15, LRRC2, CCDC144A, SMYD1, TCAF2, ZNF774, SRD5A1, ZNF585B, PLN, MYOZ2, MCF2L2, STK3, SULT1B1, CYP3A5, FAM47E, TIGD1, TMEM45A, KPNA5, INO80C, EPPIN, FAM227A,
RILPL2, NXNL2, CFLAR, CDKL5, TCF23, SZT2, LCLAT1, CORIN, CHST12, DAPK2, LRRC57, SPINK9, MYOM3, DNM1P51, TSLIG3C, ALG11, KIR3DX1, RASEF, SPATA6L, ZBTB8A, BCAS4, NEBL, POPDC2, SHC4, POTEC,
WHAMMP3, ABCC9, CCDC125, MROH7, OR11A1, INTU, CSPG4P12, SLC9A4, TCTN1, NPFFR1, ZNF37A, FGF13, KYNU, NPAP1, GLIPR1L2, NAV3, RYR2, DELEC1, HLA-V, POPDC1, CYP46A1, ANKRD20A3P, SLC22A25, ZNF793, MIPOL1,
TTC34, UNC80, PKD1L2, PPP1R12B, XKR9, FRK, DMD, AGO3, CYB5R4, WTIP, BLOC1S6, PPIAL4G, TMC2, HLA-L, DMAC2L, PPP5D1P, KCNJ6, GADL1, HELB, SEPTIN7P2, CYB5R5, FAM228B, TMEM192, CA5A, ASB4,
ANKRD20A8P, TNNT2, SLC35E3, PUS7L, CLN5, EFCAB3, FBXO15, ZNF891, GPR137C, KIF6, KLHL33, CFAP54, OPHN1, TTC7B, ZNF8, CMSS1, CCDC169, TOGARAM2, LDB3, GNRHR2, FBXO40, SFT2D2, GK5, KCNK6, TRIM73,
LDHAL6CP, WFDC1, MYL3, ABCA9, PCSK5, GSG1, DYNAP, HSPB7, SHISA9, KIAA1328, USP8, IGFL4, ZKSCAN3, C2CD3, PGM5P2, TMEM78, ZNF280D, ANKLE1, HOOK3, BORCS8, LPIN1, WDPCP, ZNF26, GALR1, FILIP1,
MYH7B, SPTLC3, BTBD19, HERC2P8, TEX35, KIAA2012, ANKRD36BP2, CTNNA3, TCEANC2, POU5F2, FAM221A, RPAP2, TECRL, ZSCAN30, KCNMB1, FAM9A, PGPEP1, CCDC90B, METTL21A, ERVW-1, ZNF382, KCNE4, HYKK, ZNF383, PDE4DIP,
ACTN2, ZNF670-ZNF695, HLA-DQA1, RILPL1, ALPK1, CACNA1A, PDE10A, ASPA, EYS, PEAK1, CAPS2, HERC2P5, ZNF556, ZNF480, HTRA4, ADAMTSL3, B4GALNT2, ORC4, ASB3, MPV17L, L2HGDH, ADAM32, XRCC2, KCNJ5, MLIP,
ATXN3, ZDHHC15, NEGR1, ROCK1P1, ACBD7, RPS6KA5, TBC1D8B, CNKSR3, EFCAB12, AP4S1, ASTN2, PGBD2, FOXD4L5, AKR1B15, SYNPO2L, TRIM72, ZNF37BP, KCNV1, TACC2, SMAD2, FCRL5, OPRD1, TPH2, EPB41L4A, RNF115,
TMEM182, ATP10B, ZNF431, ZNF713, MBD5, HNRNPA1P54, ODF2L, FSIP2, ARL10, HTN3, ZNF519, ADGRF2P, MYBPC3, DNAJC10, XAF1, CFAP92, ANKRD20A19P, EFCAB6, ADPRHL1, NEDD4, SLC27A5, ZNF19, NUPR1, MYOM1, TMEM212
